# ZNF177 (zinc finger protein 177)

Organism: Homo sapiens
Source: ChEA3 tissue library, upper GI
Content: genes co-expressed with the factor in samples of this tissue

Co-expressed genes (300):
PCDHGB4, MYOM2, SDHAP3, TIMM8BP2, UBE2D3P1, LACTB, RP11-436J20.1, ZNF239, RPL34P23, RPSAP29, RP11-458F8.3, RP11-124L9.6, CTD-2161E19.1, RP13-15M17.1, RPL37P15, HNRNPA3P3, CNIH3, RP11-328J14.2, C3P1, SDCBPP2, RP11-482L11.1, ZNF260, RPS19P1, BRS3, HNRNPCP2,
AC091633.2, FOXS1, CKLF-CMTM1, RPS11P7, RP11-864N7.2, RPLP1P11, RP11-373E16.1, RP11-40C6.2, SH3GL1P3, CDC40, PDPN, PRR5, KRIT1, NCAN, PCBP4, CRLF2, SIKE1, GUSBP9, TRAPPC9, RP11-977G19.10, BSN, SRARP, RPL4P4, DEPDC7, BNIP1,
RPL9P32, GAPDHP68, BTF3P4, PAIP1, AC007040.11, CLEC12A, PKP2, RP11-428J1.2, MRPL2, IRF5P1, ZNF254, LAT2, ADAT2, GPR20, NFKBIL1, RP11-477G18.2, DPP4, NEXMIF, PPP1R1B, RPL3P7, ORMDL3, CTC-425K20.1, P2RX3, RPLP1P6, CD96,
RP11-81A1.3, AC008753.3, GRIN2B, CEP250, FBLN5, RGS3, TRAPPC5, OXTR, AC016727.3, RP11-50D9.1, CERS1, PALD1, NTF4, ASLP1, SCML4, ATRAID, NDUFAF1, TMEM18, RP1-274L7.4, PSMC1P1, GABBR1, HDAC4, MRNIP, AC004158.1, SFRP4,
RMP64, VEZF1P1, POLA1, PET100, ZRANB2, ZNF664, RPS4XP17, RPS21, RP11-801G16.2, STING1, QTRT2, UQCR10, TMEM185A, ZNF595, SHD, RP11-167N24.3, GPR62, RP11-302B13.1, RP11-586D19.1, SNX8, COX5A, ZDHHC14, ZDBF2, DNAJC15, MUSTN1,
GSTM4, RPL21P39, VAV1, ITGA10, ZNF826P, OR7E12P, PLAG1, PCBD1, TMEM70, RP11-310N16.1, PGAP2, RPS23P9, MTND2P22, RP11-467L13.5, POLR3F, FZD8, NPM1P6, EXOC5, MIP, SDS, TRIM45, NECTIN4-AS1, PRLHR, MTND2P18, KCNG4,
SIRT4, LSM3P5, PCDHGA1, RPL37P23, GABRA4, PNRC1, HNRNPA1P67, RNF39, AC108925.1, ANKRD54, ABCA11P, CTD-2514C3.1, RP11-261B23.2, IRS1, GSTT2, DEAF1, SRPX, PPP2R3B, HMGN1P8, GPBP1L1, GALNT4, RPL9P7, DACH1, RP11-350E12.5, CSRNP2,
FRG1CP, TXN, PHLPP1, LEMD2, RPL7P10, GAMT, KDM4D, AICDA, PAM16, BMP4, PCDHGA8, TLCD5, RPLP2, CTAGE15, BLVRA, SERTAD2, SH3GL1P1, HECW1, RALA, MAN2A1, ACTG1P17, NR1I3, SLC5A2, VBP1, LRRN4CL,
LAMTOR3, CLDN14, ACY3, HNRNPA3P6, PLAAT1, AC017080.1, C10orf88, RRP7A, DND1, CCDC77, SLC25A45, LRP11, PEAR1, AC009022.1, TLCD3A, SAXO6, DHRS4L2, STK33, SNRPD2, BLOC1S1, AC083873.4, KIN, RP11-318C24.1, IFT54, MRPL38,
NDUFB4, TMEM210, POLR2L, ATG101, RP11-10G12.1, UTP14A, RNF170, GOLT1B, AP000936.1, MFF, LOXHD1, GCNT7, ASF1A, DRD5, PIK3CA, TUBBP1, PUSL1, AKAP17A, AC109829.2, CIDEB, EMX2, SLC16A2, PRPS1, PKIG, OAF,
RAB6D, RPL9P8, RP11-832N8.1, FBXO11, CTAGE4, AC066615.1, EDNRA, TSEN15, MOV10L1, SEMA4G, FANCE, RP11-20O24.4, COMMD7, LOXL3, CRYL1, RAD1, RPL36AP48, ARHGEF38, MLLT3, FGD1, SHFL, ARV1, ULK4P3, ISCA1, TRIM13,
RAC1P2, SRGAP2B, ARHGAP18, CENPBD1P, MRPS11, MRPL53, PLCD4, RP11-220I1.4, IFITM3, CYLD, SERPINE2, TAS2R64P, PDIA4, RBFOX1, CHCHD5, SNRPA1, DMGDH, MAPKAPK5, MYLK3, PGPEP1, CYB5R2, EPPIN, FAM180A, RNF181, RP11-481E4.1
